microRNA set: negative regulation of blood vessel endothelial cell differentiation (GO:0110059)
Species: Homo sapiens
Database: miEAA, GO Annotations indirect mature

microRNAs (58):
hsa-miR-302b-3p, hsa-miR-760, hsa-miR-548ah-5p, hsa-miR-762, hsa-miR-6887-5p, hsa-miR-4796-3p, hsa-miR-3202, hsa-miR-302e, hsa-miR-6780b-5p, hsa-miR-3609, hsa-miR-423-3p, hsa-miR-6795-5p, hsa-miR-1185-2-3p, hsa-miR-4498, hsa-miR-3170, hsa-miR-520b-3p, hsa-miR-520a-3p, hsa-miR-92b-5p, hsa-miR-4731-5p, hsa-miR-20a-5p, hsa-miR-6813-5p, hsa-miR-4725-3p, hsa-miR-4271, hsa-miR-520d-3p, hsa-miR-5691,
hsa-miR-5787, hsa-miR-20b-5p, hsa-miR-1185-1-3p, hsa-miR-302a-3p, hsa-miR-519d-3p, hsa-miR-106a-5p, hsa-miR-7155-5p, hsa-miR-5196-5p, hsa-miR-373-3p, hsa-miR-197-3p, hsa-miR-93-5p, hsa-miR-4475, hsa-miR-302d-3p, hsa-miR-4747-5p, hsa-miR-6855-5p, hsa-miR-5590-3p, hsa-miR-526b-3p, hsa-miR-372-3p, hsa-miR-193b-5p, hsa-miR-142-5p, hsa-miR-520e-3p, hsa-miR-483-5p, hsa-miR-625-5p, hsa-miR-302c-3p, hsa-miR-520c-3p,
hsa-miR-17-5p, hsa-miR-7515, hsa-miR-4492, hsa-miR-4505, hsa-let-7f-2-3p, hsa-miR-5001-5p, hsa-miR-106b-5p, hsa-miR-6805-3p
